Organism: Aspergillus nidulans FGSC A4
Source: Gene Ontology annotations
Aspect: biological process
Evidence codes: IBA biological aspect of ancestor

Genes annotated directly (1):
- ANIA_03797 (ATP-dependent helicase): involved in, IBA

Further genes annotated to more specific terms (51):
ANIA_07499, ANIA_01245, ANIA_06728, ANIA_01221, slx1, ANIA_10240, radC, ANIA_10145, ANIA_10415, ANIA_00228, ANIA_03450, mph1, ANIA_10497, ANIA_07465, ANIA_02739, ANIA_04432, ANIA_02491, psf2, adaB, ANIA_07994, ANIA_03619, ANIA_05092, ANIA_10017, ANIA_00598, sld5,
ANIA_03062, ANIA_10181, ANIA_08713, ANIA_10322, ANIA_06070, ANIA_06616, ANIA_09092, ANIA_10677, ANIA_02214, ANIA_01237, ANIA_08742, ANIA_02087, ANIA_00103, ANIA_05483, ANIA_00855, ANIA_00556, ANIA_04789, mus81, ANIA_05992, ANIA_00872, ANIA_06261, ANIA_03372, ANIA_07423, psf1, ANIA_00582,
ANIA_06827

GO term: recombinational repair
A DNA repair process that involves the exchange, reciprocal or nonreciprocal, of genetic material between the broken DNA molecule and a homologous DNA region.
Identifier: GO:0000725
Parent terms: is a DNA repair; is a DNA recombination
Child terms with annotated genes: double-strand break repair via homologous recombination (50); recombinational interstrand cross-link repair (1); mitochondrial double-strand break repair via homologous recombination (2)
